Organism: Homo sapiens
Source: Enrichr library Rare Diseases AutoRIF Gene Lists
Set type: genes associated with a disease
Resource: https://amp.pharm.mssm.edu/geneshot/

Genes (29):
- PLS3 (plastin 3)
- GAN (gigaxonin)
- SHH (sonic hedgehog signaling molecule)
- ADO (2-aminoethanethiol dioxygenase)
- NPHP1 (nephrocystin 1)
- MYF5 (myogenic factor 5)
- MKS1 (MKS transition zone complex subunit 1)
- TES (testin LIM domain protein)
- C2 (complement C2)
- AGA (aspartylglucosaminidase)
- CC2D2A (coiled-coil and C2 domain containing 2A)
- INHA (inhibin subunit alpha)
- ALX4 (ALX homeobox 4)
- TGFBR2 (transforming growth factor beta receptor 2)
- REN (renin)
- MARS1 (methionyl-tRNA synthetase 1)
- CPD (carboxypeptidase D)
- CDH1 (cadherin 1)
- POLE (DNA polymerase epsilon, catalytic subunit)
- NF1 (neurofibromin 1)
- AHI1 (Abelson helper integration site 1)
- TMEM67 (transmembrane protein 67)
- CEP290 (centrosomal protein 290)
- MSX2 (msh homeobox 2)
- RMND5A (required for meiotic nuclear division 5 homolog A)
- DCT (dopachrome tautomerase)
- PKHD1 (PKHD1 ciliary IPT domain containing fibrocystin/polyductin)
- PDF (peptide deformylase, mitochondrial)
- GFAP (glial fibrillary acidic protein)

Set: Meningoencephalocele
